Organism: Homo sapiens
Source: miEAA, NPInter mature

microRNAs (1):
- hsa-miR-106b-3p

microRNA set: RP11-2E11.9
